3,3'-DICHLOROBENZIDINE CTD 00007031
Homo sapiens, Enrichr library DSigDB

Set type: genes related to a drug: targets, kinase assay hits, perturbation signatures and literature links
Resource: http://tanlab.ucdenver.edu/DSigDB/DSigDBv1.0/

Genes (13):
- AHR (aryl hydrocarbon receptor)
- AR (androgen receptor)
- BAX (BCL2 associated X, apoptosis regulator)
- BCL2 (BCL2 apoptosis regulator)
- CASP3 (caspase 3)
- CASP9 (caspase 9)
- ESR1 (estrogen receptor 1)
- HSPA4 (heat shock protein family A (Hsp70) member 4)
- NFE2L2 (NFE2 like bZIP transcription factor 2)
- NR1H4 (nuclear receptor subfamily 1 group H member 4)
- NR3C1 (nuclear receptor subfamily 3 group C member 1)
- RUVBL2 (RuvB like AAA ATPase 2)
- YWHAQ (tyrosine 3-monooxygenase/tryptophan 5-monooxygenase activation protein theta)
